# Human rhinovirus A89 2C

Organism: Homo sapiens
Source: Enrichr library Virus-Host PPI P-HIPSTer 2020
Set type: human proteins that interact, or are predicted to interact, with a virus or viral protein
Resource: http://phipster.org/

Genes (54):
- GRB2 (growth factor receptor bound protein 2)
- PSMC4 (proteasome 26S subunit, ATPase 4)
- NOTCH3 (notch receptor 3)
- VCP (valosin containing protein)
- KATNA1 (katanin catalytic subunit A1)
- PSMC1 (proteasome 26S subunit, ATPase 1)
- ANKRD19P (ankyrin repeat domain 19, pseudogene)
- ASB3 (ankyrin repeat and SOCS box containing 3)
- PKM (pyruvate kinase M1/2)
- ANK1 (ankyrin 1)
- POTEM (POTE ankyrin domain family member M)
- ANKK1 (ankyrin repeat and kinase domain containing 1)
- RIPK4 (receptor interacting serine/threonine kinase 4)
- ATM (ATM serine/threonine kinase)
- UBD (ubiquitin like modifier D)
- MIB1 (MIB E3 ubiquitin protein ligase 1)
- ANKRD17 (ankyrin repeat domain 17)
- UBC (ubiquitin C)
- VHL (von Hippel-Lindau tumor suppressor)
- STAT1 (signal transducer and activator of transcription 1)
- SRC (SRC proto-oncogene, non-receptor tyrosine kinase)
- PSMD10 (proteasome 26S subunit, non-ATPase 10)
- OSBPL1A (oxysterol binding protein like 1A)
- AFG2B (AAA ATPase AFG2B)
- BCS1L (BCS1 ubiquinol-cytochrome c reductase complex chaperone)
- RAD23B (RAD23 nucleotide excision repair protein B)
- TERF2 (telomeric repeat binding factor 2)
- STAT3 (signal transducer and activator of transcription 3)
- ESPN (espin)
- PSMC6 (proteasome 26S subunit, ATPase 6)
- FN1 (fibronectin 1)
- NOTCH4 (notch receptor 4)
- FANK1 (fibronectin type III and ankyrin repeat domains 1)
- BRCA1 (BRCA1 DNA repair associated)
- TRPA1 (transient receptor potential cation channel subfamily A member 1)
- TK1 (thymidine kinase 1)
- KATNAL1 (katanin catalytic subunit A1 like 1)
- POTED (POTE ankyrin domain family member D)
- ANK2 (ankyrin 2)
- CDKN2A (cyclin dependent kinase inhibitor 2A)
- TERF1 (telomeric repeat binding factor 1)
- KATNAL2 (katanin catalytic subunit A1 like 2)
- TNKS2 (tankyrase 2)
- POTEG (POTE ankyrin domain family member G)
- NFKB1 (nuclear factor kappa B subunit 1)
- ILK (integrin linked kinase)
- ASB5 (ankyrin repeat and SOCS box containing 5)
- ANKEF1 (ankyrin repeat and EF-hand domain containing 1)
- YME1L1 (YME1 like 1 ATPase)
- TAP2 (transporter 2, ATP binding cassette subfamily B member)
- POTEC (POTE ankyrin domain family member C)
- KIDINS220 (kinase D interacting substrate 220)
- PSMC3 (proteasome 26S subunit, ATPase 3)
- POTEH (POTE ankyrin domain family member H)
